# abnormal neuron polarity

Organism: Mus musculus
Source: Mouse Genome Informatics, Mammalian Phenotype annotations of single-gene genotypes

any anomaly in the normal orientation or arrangement of the axon(s) and dendrite(s) in relation to the neuronal cell body

Genes whose perturbation gives this phenotype (3):
- Camsap3 (calmodulin regulated spectrin-associated protein family, member 3): Camsap3<tm1.1Ltm>/Camsap3<tm1.1Ltm> PMID:30190432; Camsap3<tm1a(EUCOMM)Wtsi>/Camsap3<tm1a(EUCOMM)Wtsi> PMID:30190432
- Rufy3 (RUN and FYVE domain containing 3): Rufy3<tm1.1Migar>/Rufy3<tm1.1Migar> PMID:29089386
- Camsap1 (calmodulin regulated spectrin-associated protein 1): Camsap1<tm1Wem>/Camsap1<tm1Wem> PMID:32839317

Identifier: MP:0020581
Synonyms: abnormal axon-dendrite polarity of the neuron
Parent terms: is a abnormal neuron morphology
